glutamate receptor activity (GO:0008066)
Caenorhabditis elegans, WormEnrichr library GO Molecular Function GeneRIF Predicted zscore

Set type: genes predicted for the term from their co-expression with genes already linked to it

Genes (199):
abts-3 acy-2 aex-3 aexr-3 amt-3 apt-9 arcp-1 arrd-6 B0198.3 bug-1 C03H5.6 C29H12.6 cab-1 cah-2 cah-6 cal-4 ccb-1 cdka-1 ceh-17 ceh-24 cest-19 cha-1 cho-1 ckk-1 ckr-2
clh-2 cpna-5 daf-37 daf-5 dgk-1 dgk-3 dgk-5 DH11.5 dmsr-5 dmsr-8 dop-1 dop-5 dop-6 drn-1 dyn-1 eat-4 egl-2 egl-21 exp-2 F10E7.9 F19C6.3 F20A1.4 F25E5.16 F28E10.1 F32B5.7
F54C9.7 F54G2.1 F59F5.5 flp-1 fmil-1 frm-8 frpr-9 gar-2 gbb-1 gbb-2 gfrl-1 glb-24 glb-25 glc-3 glr-5 gpa-7 gpcp-1 gpr-158 H01G02.3 H10D18.1 H10E21.5 hif-1 ida-1 ilcr-1 jip-1
jnk-1 K02F2.5 K09E4.4 kcnl-1 kcnl-3 kin-1 kvs-2 kvs-3 lad-2 lgc-39 lgc-56 lgc-57 lgc-58 lge-1 lim-4 lron-5 madd-4 mapk-15 marc-5 mec-4 mfsd-6 mgl-3 mpz-1 nca-2 ncx-4
nep-11 nlp-14 nlp-18 npr-16 npr-18 npr-2 npr-27 npr-29 npr-3 npr-7 nrsn-1 nrx-1 nssp-70 olrn-1 pag-3 pde-1 pde-3 pde-4 pghm-1 pll-1 plx-2 prhg-1 ptl-1 ptp-3 qui-1
R02D5.6 R13H7.2 rab-3 rbf-1 rga-6 rgs-6 rimb-1 rpi-2 sad-1 sbt-1 seb-3 ser-2 shk-1 shw-1 sipa-1 slo-1 snet-1 snn-1 snt-3 snt-4 sol-1 sre-23 srsy-2 ssr-2 sto-2
sul-2 syd-1 syg-1 T04C9.1 T13A10.2 T28D6.4 T28D6.5 tag-180 tba-5 tbc-16 tbc-8 tmem-132 tpa-1 trk-1 trp-2 twk-17 twk-2 tyra-3 ubc-17 ubc-21 unc-1 unc-10 unc-103 unc-104 unc-13
unc-14 unc-18 unc-2 unc-25 unc-41 unc-58 unc-73 unc-77 unc-79 unc-80 unc-9 VM106R.1 W05H12.1 Y106G6G.2 Y53F4B.12 Y54G2A.26 Y64G10A.7 Y73F8A.5 ZC581.9 zfh-2 zig-5 ZK1307.7 ZK265.7 ZK721.3
